Relations of Homo sapiens SRSF1 in curated interaction databases, through Pathway Commons

SRSF1 interacts with AATF (BioGRID) [PMID 33961781]; ABHD12 (IntAct) [PMID 19116412]; ABR (IntAct) [PMID 19116412]; ABT1 (BioGRID) [PMID 33961781]; ACE2 (BioGRID) [PMID 36057605]; ADARB1 (BioGRID) [PMID 33961781]; AHCYL1 (BioGRID) [PMID 22939629]; AIRE (BioGRID) [PMID 20085707]; AKAP17A (BioGRID/HPRD) [PMID 16982639, 33961781]; ALYREF (BioGRID) [PMID 15998806, 35831314]; ANAPC10 (HPRD) [PMID 15456888]; ANKRD27 (BioGRID) [PMID 35271311]; ANKRD39 (BioGRID) [PMID 35271311]; ANLN (BioGRID) [PMID 31586073]; APEH (BioGRID) [PMID 35831314]; APP (BioGRID) [PMID 21832049]; AR (BioGRID) [PMID 35785414]; ARG1 (BioGRID) [PMID 24981860]; ARGLU1 (BioGRID) [PMID 33961781]; ARHGEF2 (IntAct) [PMID 19116412]; ARID3A (IntAct/BioGRID) [PMID 24981860]; ARIH2 (BioGRID) [PMID 31253590]; ARPC1B (BioGRID) [PMID 36380368]; ATF1 (BioGRID) [PMID 29884807]; ATP5PF (IntAct) [PMID 19116412].
SRSF1 interacts with BAG1 (BioGRID) [PMID 34428256]; BARD1 (BioGRID) [PMID 22990118]; BCL10 (IntAct/BioGRID) [PMID 21988832]; BIRC3 (BioGRID) [PMID 30948266]; BMI1 (IntAct) [PMID 34316702]; BRCA1 (BioGRID) [PMID 18391021, 22990118]; BRD3 (BioGRID) [PMID 30554943]; BRD4 (IntAct/BioGRID) [PMID 22761572, 30554943, 31239290]; BRD7 (BioGRID) [PMID 30940648]; BTF3 (BioGRID) [PMID 33644029]; BTRC (BioGRID) [PMID 36199071]; BZW1 (BioGRID) [PMID 35831314]; C19orf33 (BioGRID) [PMID 35831314]; C1QBP (IntAct/BioGRID/HPRD) [PMID 10022843, 26184334]; C1orf35 (BioGRID) [PMID 33961781]; C7orf50 (BioGRID) [PMID 33961781]; CACNA1A (IntAct/BioGRID) [PMID 21078624]; CAND1 (IntAct/BioGRID) [PMID 21145461]; CAPZB (BioGRID) [PMID 35271311]; CASC3 (BioGRID) [PMID 33961781, 35831314]; CBLL1 (IntAct/BioGRID) [PMID 36266428]; CCDC137 (BioGRID) [PMID 33961781]; CCDC59 (BioGRID) [PMID 33961781]; CCDC86 (BioGRID) [PMID 33961781]; CCNF (BioGRID) [PMID 33729478, 36114006].
SRSF1 interacts with CCNL1 (IntAct) [PMID 18216018]; CCNL2 (IntAct) [PMID 18216018]; CCP110 (IntAct) [PMID 35709258]; CD2BP2 (BioGRID) [PMID 28561026]; CD8A (HPRD) [PMID 10022843]; CDC14A (BioGRID) [PMID 28675297]; CDC42 (BioGRID) [PMID 31478661]; CDC5L (IntAct/BioGRID) [PMID 11101529, 20467437, 22939629, 35831314]; CDK12 (BioGRID) [PMID 33961781]; CDK13 (BioGRID) [PMID 18480452, 33961781]; CDK6 (IntAct/BioGRID) [PMID 22094256]; CDR1 (BioGRID) [PMID 36508830]; CDX1 (IntAct/BioGRID) [PMID 28514442]; CEP170 (IntAct) [PMID 35709258]; CEP192 (IntAct) [PMID 35709258]; CEP63 (IntAct) [PMID 35709258]; CHCHD1 (BioGRID) [PMID 32877691]; CHD3 (BioGRID) [PMID 28977666]; CHD4 (BioGRID) [PMID 28977666]; CHERP (BioGRID/HPRD) [PMID 12234937, 35831314]; CHMP4B (BioGRID) [PMID 31586073]; CHPF (IntAct) [PMID 19116412]; CIR1 (IntAct/BioGRID) [PMID 15652350]; CIT (BioGRID) [PMID 31586073]; CLK1 (IntAct/BioGRID/HPRD) [PMID 8617202, 8798720, 12565863, 31064840, 32296183, 34133714 and 1 more].
SRSF1 interacts with CLK2 (BioGRID) [PMID 33961781, 34316707]; CLK3 (IntAct/BioGRID) [PMID 28514442, 33961781, 34133714]; CLK4 (BioGRID) [PMID 34316707]; CLSPN (IntAct) [PMID 19116412]; CMBL (BioGRID) [PMID 24981860]; CMTR1 (BioGRID) [PMID 30320910]; COPS5 (IntAct/BioGRID) [PMID 21145461]; COQ8B (IntAct) [PMID 19116412]; CPSF6 (BioGRID) [PMID 35271311]; CPSF7 (BioGRID) [PMID 34133714]; CRB1 (IntAct) [PMID 26184334]; CTBP1 (IntAct) [PMID 31041561]; CTCF (BioGRID) [PMID 33961781]; CUL1 (IntAct/BioGRID) [PMID 21145461]; CUL2 (IntAct/BioGRID) [PMID 21145461]; CUL3 (IntAct/BioGRID) [PMID 21145461]; CUL4B (IntAct/BioGRID) [PMID 21145461]; CUL7 (BioGRID) [PMID 24711643]; CWC15 (BioGRID) [PMID 35831314]; CXCL1 (BioGRID) [PMID 21822258]; CYLD (BioGRID) [PMID 27591049]; DCTN1 (BioGRID) [PMID 35831314]; DDRGK1 (BioGRID) [PMID 32807901]; DDX10 (BioGRID) [PMID 33961781]; DDX17 (BioGRID/HPRD) [PMID 15848144, 22939629].
SRSF1 interacts with DDX23 (HPRD) [PMID 15848144]; DDX24 (BioGRID) [PMID 33961781]; DDX27 (BioGRID) [PMID 33961781]; DDX31 (BioGRID) [PMID 33961781]; DDX41 (IntAct) [PMID 25920683]; DDX46 (BioGRID) [PMID 35831314]; DDX5 (DIP/BioGRID/HPRD) [PMID 15848144, 22939629, 25210169]; DDX50 (BioGRID) [PMID 33961781]; DDX54 (BioGRID) [PMID 33961781]; DDX56 (BioGRID) [PMID 33961781]; DDX6 (IntAct) [PMID 26184334]; DHX15 (BioGRID/HPRD) [PMID 12234937, 22939629, 35831314]; DHX30 (BioGRID) [PMID 33961781]; DHX36 (BioGRID) [PMID 33961781]; DHX57 (BioGRID) [PMID 33961781]; DHX8 (BioGRID) [PMID 33961781]; DHX9 (BioGRID/HPRD) [PMID 15848144, 22939629]; DIDO1 (IntAct/BioGRID/HPRD) [PMID 16189514]; DKC1 (BioGRID) [PMID 33961781]; DNAJC8 (HPRD) [PMID 12234937]; DOT1L (BioGRID) [PMID 35850772]; DTL (BioGRID) [PMID 37689310]; DUSP5 (BioGRID) [PMID 28675297]; DYNC1H1 (BioGRID) [PMID 35831314]; DYRK1A (BioGRID) [PMID 14623875, 34316707].
SRSF1 interacts with E2F1 (BIND) [PMID 12808131]; EBNA1BP2 (BioGRID) [PMID 33961781]; ECT2 (BioGRID) [PMID 22990118, 31586073]; EED (BioGRID) [PMID 24457600]; EFTUD2 (BioGRID/HPRD) [PMID 15848144, 22939629, 28515276]; EIF3C (IntAct) [PMID 19116412]; EIF4A3 (IntAct/DIP/BioGRID) [PMID 22939629, 23084401, 23085716, 29395067, 35831314]; ELAVL1 (BioGRID/HPRD) [PMID 15848144, 19322201]; ELAVL2 (IntAct/BioGRID) [PMID 28514442, 33961781]; EMC2 (BioGRID) [PMID 27342126]; EP300 (BioGRID) [PMID 33742100]; EPB41L4B (BioGRID) [PMID 33961781]; EPB41L5 (BioGRID) [PMID 33961781]; ESR1 (IntAct/BioGRID) [PMID 21182205]; EWSR1 (BioGRID) [PMID 24999758, 29884807]; EZH2 (BioGRID) [PMID 24457600, 36517590]; FABP5 (BioGRID) [PMID 24981860]; FAF1 (BioGRID) [PMID 28443643]; FAM111A (BioGRID) [PMID 33961781]; FAM120A (BioGRID) [PMID 33961781]; FBL (HPRD) [PMID 15848144]; FBP1 (BioGRID) [PMID 32041737]; FBXO6 (BioGRID) [PMID 22268729]; FBXW7 (BioGRID) [PMID 33658012]; FCF1 (BioGRID) [PMID 33961781].
SRSF1 interacts with FN1 (IntAct/BioGRID) [PMID 19738201]; FOLR1 (BioGRID) [PMID 34185411]; FOXC1 (IntAct/BioGRID) [PMID 19116412, 34551306]; FTSJ3 (IntAct/BioGRID) [PMID 19116412, 33961781]; FUS (BioGRID) [PMID 29884807]; FXR1 (BioGRID) [PMID 35194031]; FZR1 (BioGRID) [PMID 33306668]; GABARAP (IntAct) [PMID 20562859]; GABARAPL1 (IntAct) [PMID 20562859]; GABARAPL2 (IntAct) [PMID 20562859]; GAPDH (IntAct) [PMID 19116412]; GATAD2A (BioGRID) [PMID 35831314]; GCN1 (BioGRID) [PMID 22939629, 35831314]; GEMIN2 (HPRD) [PMID 9447963]; GIT1 (BioGRID) [PMID 31868085]; GLYR1 (BioGRID) [PMID 33961781]; GNAI2 (BioGRID) [PMID 22939629]; GNL2 (BioGRID) [PMID 33961781]; GNL3 (IntAct) [PMID 19116412]; GPATCH4 (BioGRID) [PMID 33961781]; GRK5 (BioGRID) [PMID 22952844]; GSK3A (BioGRID) [PMID 27684187]; GSPT2 (IntAct/BioGRID) [PMID 28514442]; GTPBP4 (BioGRID) [PMID 33961781]; H1-1 (BioGRID) [PMID 33961781].
SRSF1 interacts with H1-10 (HPRD) [PMID 15848144]; H1-2 (HPRD) [PMID 15848144]; H1-4 (IntAct/BioGRID) [PMID 19116412, 28514442]; H1-5 (BioGRID) [PMID 33961781]; H1-6 (BioGRID) [PMID 33961781]; H2AC11 (BioGRID) [PMID 33961781]; H2AC13 (BioGRID) [PMID 33961781]; H2AC15 (BioGRID) [PMID 33961781]; H2AC16 (BioGRID) [PMID 33961781]; H2AC17 (BioGRID) [PMID 33961781]; H2AC21 (BioGRID) [PMID 33961781]; H2AZ2 (BioGRID) [PMID 35831314]; H2BC18 (IntAct) [PMID 19116412]; H2BC3 (BioGRID) [PMID 27248496]; H2BC5 (IntAct) [PMID 19116412]; H4C1 (BioGRID) [PMID 30804502]; H4C11 (BioGRID) [PMID 30804502]; H4C12 (BioGRID) [PMID 30804502]; H4C13 (BioGRID) [PMID 30804502]; H4C14 (BioGRID) [PMID 30804502]; H4C15 (BioGRID) [PMID 30804502]; H4C16 (BioGRID) [PMID 30804502]; H4C2 (BioGRID) [PMID 30804502]; H4C3 (BioGRID) [PMID 30804502]; H4C4 (BioGRID) [PMID 30804502].
SRSF1 interacts with H4C5 (BioGRID) [PMID 30804502]; H4C6 (BioGRID) [PMID 30804502]; H4C8 (BioGRID) [PMID 30804502]; H4C9 (BioGRID) [PMID 30804502]; HABP4 (BioGRID) [PMID 19523114]; HBS1L (HPRD) [PMID 12234937]; HDAC5 (BioGRID) [PMID 21081666]; HDAC6 (BioGRID) [PMID 35676659]; HDGF (IntAct/BioGRID) [PMID 21907836]; HDLBP (BioGRID) [PMID 36244648]; HIF1AN (IntAct) [PMID 29426014]; HIPK3 (BioGRID) [PMID 16000324]; HJURP (BioGRID) [PMID 33961781]; HMG20B (BioGRID) [PMID 35831314]; HMGB1 (IntAct/BioGRID) [PMID 19116412, 29721183]; HNF4A (BIND) [PMID 14988562]; HNRNPA0 (IntAct/BioGRID) [PMID 22365833]; HNRNPA1 (IntAct/DIP/BioGRID/HPRD) [PMID 15848144, 22446626, 23085716, 26184334]; HNRNPA2B1 (IntAct/HPRD) [PMID 15848144, 26184334]; HNRNPA3 (HPRD) [PMID 15848144]; HNRNPC (BioGRID/HPRD) [PMID 15848144, 33961781]; HNRNPDL (BioGRID) [PMID 22939629]; HNRNPF (BioGRID) [PMID 22939629]; HNRNPH1 (BioGRID) [PMID 26760575]; HNRNPH3 (BioGRID) [PMID 22939629].
SRSF1 interacts with HNRNPK (BioGRID/HPRD) [PMID 15848144, 22939629]; HNRNPL (HPRD) [PMID 15848144]; HNRNPM (BioGRID) [PMID 22939629]; HNRNPR (BioGRID/HPRD) [PMID 15848144, 22939629]; HNRNPU (BioGRID/HPRD) [PMID 15848144, 22939629]; HSF1 (BioGRID) [PMID 36339263]; HSP90AB1 (IntAct) [PMID 19116412]; HSPA1A (IntAct) [PMID 19116412]; HSPA1B (IntAct) [PMID 19116412]; HSPA8 (BioGRID) [PMID 27684187, 35831314]; HSPD1 (BioGRID/HPRD) [PMID 12234937, 35831314]; HUWE1 (BioGRID) [PMID 25147182]; IFI16 (BioGRID) [PMID 31665637]; IFI44L (HPRD) [PMID 15848144]; IFITM3 (HPRD) [PMID 12234937]; IGBP1 (BioGRID) [PMID 22939629]; IK (BioGRID) [PMID 22939629]; ILF2 (BioGRID) [PMID 35831314]; ILVBL (BioGRID) [PMID 22939629]; IMMP1L (IntAct) [PMID 19116412]; IMP3 (BioGRID) [PMID 33961781]; IMP4 (BioGRID) [PMID 33961781]; ISG15 (BioGRID) [PMID 33024031]; JUN (IntAct) [PMID 19116412, 25609649]; JUND (IntAct) [PMID 19116412].
SRSF1 interacts with KCTD5 (BioGRID) [PMID 33961781]; KDM4A (IntAct/BioGRID) [PMID 24981860]; KIF14 (BioGRID) [PMID 31586073]; KIF20A (BioGRID) [PMID 31586073]; KIF23 (BioGRID) [PMID 31586073]; KNOP1 (BioGRID) [PMID 33961781]; KRAS (BioGRID) [PMID 27684187]; KRI1 (BioGRID) [PMID 33961781]; KRR1 (BioGRID) [PMID 33961781]; L1TD1 (IntAct) [PMID 25702638]; LARP1 (BioGRID) [PMID 33961781]; LARP1B (BioGRID) [PMID 33961781]; LARP4 (BioGRID) [PMID 33961781]; LARP4B (BioGRID) [PMID 33961781]; LARP7 (BioGRID) [PMID 29845934, 33961781]; LIN28A (IntAct/BioGRID) [PMID 33961781, 34816099]; LIN28B (BioGRID) [PMID 33961781]; LMNA (BioGRID) [PMID 25948554]; LNX1 (IntAct/BioGRID/HPRD) [PMID 16189514, 29892012, 31515488]; LRRK2 (IntAct) [PMID 31046837]; LSM12 (IntAct) [PMID 26184334]; LTV1 (BioGRID) [PMID 33961781]; LUC7L (IntAct/BioGRID) [PMID 28514442, 33961781, 34133714]; LUC7L2 (IntAct/BioGRID) [PMID 26186194, 28514442, 33961781]; LUC7L3 (IntAct/BioGRID/HPRD) [PMID 12565863].
SRSF1 interacts with LUZP4 (BioGRID) [PMID 25662211]; LYAR (BioGRID) [PMID 33961781]; MAGEB2 (BioGRID) [PMID 33961781]; MAGOH (IntAct/BioGRID) [PMID 23084401]; MAGOHB (BioGRID) [PMID 35831314]; MAK16 (BioGRID) [PMID 33961781]; MAP1LC3A (IntAct) [PMID 20562859]; MAP1LC3B (IntAct) [PMID 20562859]; MAP4K2 (BioGRID) [PMID 32640226]; MAP7 (BioGRID) [PMID 33961781]; MAPT (IntAct) [PMID 35063084]; MATR3 (BioGRID) [PMID 29511296]; MBD5 (BioGRID) [PMID 36180891]; MBD6 (BioGRID) [PMID 36180891]; MDC1 (BioGRID) [PMID 22990118]; MECOM (BioGRID) [PMID 30462309]; MEN1 (BioGRID) [PMID 35850772]; MEPCE (BioGRID) [PMID 29845934]; METTL14 (IntAct/BioGRID) [PMID 29507755]; MKI67 (HPRD) [PMID 15848144]; MOV10 (BioGRID) [PMID 22658674]; MPG (BioGRID) [PMID 23537643]; MPHOSPH10 (BioGRID) [PMID 33961781]; MRPS11 (BioGRID) [PMID 33961781]; MRPS14 (BioGRID) [PMID 33961781].
SRSF1 interacts with MRPS15 (BioGRID) [PMID 33961781]; MRPS18C (BioGRID) [PMID 33961781]; MRPS21 (BioGRID) [PMID 33961781]; MRPS24 (BioGRID) [PMID 33961781]; MRPS35 (BioGRID) [PMID 33961781]; MRPS5 (BioGRID) [PMID 33961781]; MRPS7 (BioGRID) [PMID 33961781]; MRPS9 (BioGRID) [PMID 33961781]; MSH6 (BioGRID) [PMID 35831314]; MTCL1 (IntAct) [PMID 19116412]; MTF1 (BioGRID) [PMID 28416769]; MYC (BioGRID) [PMID 29467282, 35013218, 36424410]; MYCN (BioGRID) [PMID 35013218]; NAT10 (BioGRID) [PMID 33961781]; NBPF3 (IntAct) [PMID 19116412]; NCAPD3 (IntAct) [PMID 29028794]; NCBP1 (IntAct) [PMID 32960270]; NCBP3 (IntAct) [PMID 32960270]; NCL (BioGRID/HPRD) [PMID 15848144, 24981860]; NCSTN (BioGRID) [PMID 22939629]; NDN (IntAct/BioGRID) [PMID 32529326]; NEK4 (IntAct/BioGRID) [PMID 25798074]; NELFA (BioGRID) [PMID 24981860]; NELFB (IntAct/BioGRID) [PMID 24981860]; NELFCD (IntAct/BioGRID) [PMID 24981860].
SRSF1 interacts with NELFE (IntAct/BioGRID) [PMID 24981860]; NFX1 (BioGRID) [PMID 32460013]; NFYA (IntAct/HPRD) [PMID 15243141]; NGDN (BioGRID) [PMID 33961781]; NHERF1 (BioGRID) [PMID 35271311]; NIFK (BioGRID) [PMID 33961781]; NIPSNAP2 (BioGRID) [PMID 31536960]; NKAPD1 (IntAct/BioGRID) [PMID 28514442, 33961781]; NKRF (BioGRID) [PMID 33961781]; NLRP7 (BioGRID) [PMID 33838681]; NMNAT1 (BioGRID) [PMID 33961781]; NOA1 (BioGRID) [PMID 33961781]; NOC3L (BioGRID) [PMID 33961781]; NOL10 (BioGRID) [PMID 33961781]; NOL12 (BioGRID) [PMID 33961781]; NOLC1 (HPRD) [PMID 15848144]; NONO (HPRD) [PMID 15848144]; NOP10 (BioGRID) [PMID 33961781]; NOP16 (BioGRID) [PMID 33961781]; NOP2 (HPRD) [PMID 15848144]; NOP53 (BioGRID) [PMID 33961781]; NPM1 (IntAct/BioGRID/HPRD) [PMID 15848144, 16376875, 19116412]; NR2C2 (BioGRID) [PMID 30463901]; NR3C1 (BioGRID) [PMID 28611094]; NRG1 (HPRD) [PMID 12234937].
SRSF1 interacts with NSA2 (BioGRID) [PMID 33961781]; NTRK1 (BioGRID) [PMID 25921289]; NUCKS1 (BioGRID) [PMID 35831314]; NUDCD2 (BioGRID) [PMID 32665550]; NUP205 (DIP) [PMID 25210169]; NUP42 (BioGRID) [PMID 33961781]; NUPR1 (BioGRID) [PMID 32780723]; NXF1 (IntAct/BioGRID/HPRD) [PMID 15184380, 15210956, 18596238, 21988832, 22658674, 34133714]; OBSL1 (BioGRID) [PMID 24711643]; ODF2 (IntAct) [PMID 35709258]; PABPC1 (BioGRID) [PMID 29395067]; PABPC5 (BioGRID) [PMID 33961781]; PAGE4 (BioGRID) [PMID 32698014]; PAIP2B (BioGRID) [PMID 33961781]; PAK1IP1 (BioGRID) [PMID 33961781]; PAK4 (IntAct) [PMID 29100370]; PAN2 (BioGRID) [PMID 23398456]; PARP1 (HPRD) [PMID 15848144]; PAXIP1 (BioGRID) [PMID 22990118]; PHAX (BioGRID) [PMID 33961781]; PHB1 (BioGRID) [PMID 27025967]; PHF5A (BioGRID/HPRD) [PMID 12234937, 35831314]; PHGDH (BioGRID) [PMID 22939629]; PIAS1 (BioGRID/HPRD) [PMID 15848144, 20805487, 34537242]; PIK3R1 (BioGRID) [PMID 26839216].
SRSF1 interacts with PINX1 (BioGRID) [PMID 33961781]; PLEKHA4 (BioGRID) [PMID 31091453]; PLRG1 (BioGRID) [PMID 35831314]; POC5 (IntAct) [PMID 35709258]; POLDIP3 (IntAct) [PMID 23084401]; POLR1G (HPRD) [PMID 11683387]; POP1 (BioGRID) [PMID 33961781]; PPAN (BioGRID) [PMID 33961781]; PPARG (BioGRID) [PMID 30404011]; PPIG (BioGRID) [PMID 33961781]; PPP1CA (BioGRID) [PMID 35831314]; PPP1CC (BioGRID) [PMID 30344098]; PPP1R13L (DIP) [PMID 25210169]; PPP4R3A (BioGRID) [PMID 35831314]; PRC1 (BioGRID) [PMID 31586073]; PRKDC (DIP/BioGRID/HPRD) [PMID 15848144, 25210169, 35831314]; PRKN (BioGRID) [PMID 24244333, 35256949, 35509820, 36508830]; PRKRA (BioGRID) [PMID 33961781]; PRMT1 (BioGRID) [PMID 16879614]; PRP4K (BioGRID/HPRD) [PMID 11418604, 33961781]; PRPF19 (BioGRID) [PMID 22939629, 35831314]; PRPF4 (BioGRID/HPRD) [PMID 11418604, 15452250]; PRPF40A (BioGRID) [PMID 35831314]; PRPF8 (BioGRID/HPRD) [PMID 15848144, 28515276]; PRRC2C (BioGRID) [PMID 33961781].
SRSF1 interacts with PRSS3 (BioGRID) [PMID 24981860]; PSIP1 (BioGRID/HPRD) [PMID 9885563]; PTCD3 (BioGRID) [PMID 33961781]; PTPN6 (BioGRID) [PMID 28675297]; PUF60 (BioGRID) [PMID 33961781, 35831314]; PUM3 (BioGRID) [PMID 33961781]; RAF1 (BioGRID) [PMID 36244648]; RANBP10 (IntAct) [PMID 19116412]; RANBP9 (BioGRID) [PMID 35833506]; RANGAP1 (BioGRID) [PMID 35831314]; RARA (BioGRID) [PMID 16376875]; RBM14 (BioGRID) [PMID 22939629]; RBM17 (BioGRID/HPRD) [PMID 12234937, 35831314]; RBM25 (BioGRID) [PMID 35831314]; RBM28 (BioGRID) [PMID 33961781]; RBM34 (BioGRID) [PMID 33961781]; RBM39 (BioGRID) [PMID 16051665, 28302793]; RBM8A (IntAct/DIP/BioGRID) [PMID 23084401, 23085716, 35831314]; RBMX (BioGRID) [PMID 35831314]; RBMX2 (BioGRID) [PMID 33961781]; RBMXL1 (BioGRID) [PMID 33961781]; RC3H1 (BioGRID) [PMID 30209976]; RC3H2 (BioGRID) [PMID 30209976]; RCHY1 (BioGRID) [PMID 34091597]; RECQL4 (BioGRID) [PMID 29229926].
SRSF1 interacts with REPS1 (BioGRID) [PMID 35831314]; REST (BioGRID) [PMID 27976729]; REXO4 (BioGRID) [PMID 33961781]; RIOK1 (BioGRID) [PMID 21081503]; RNA5-8S5 (IntAct) [PMID 19116412]; RNF113A (BioGRID) [PMID 35819319]; RNF2 (BioGRID) [PMID 24457600]; RNF31 (BioGRID) [PMID 27545878]; RNPS1 (IntAct/BioGRID) [PMID 17353931, 22365833, 23084401, 26344197]; RNU2-1 (IntAct) [PMID 20797886]; RP9 (IntAct) [PMID 15652350]; RPF1 (BioGRID) [PMID 33961781]; RPF2 (BioGRID) [PMID 33961781]; RPL12 (IntAct) [PMID 26184334]; RPL15 (BioGRID) [PMID 33961781]; RPL17 (BioGRID) [PMID 33961781]; RPL18A (BioGRID) [PMID 33961781]; RPL19 (BioGRID) [PMID 33961781]; RPL22 (IntAct) [PMID 26184334]; RPL26L1 (BioGRID) [PMID 33961781]; RPL3 (BioGRID) [PMID 33961781]; RPL32 (BioGRID) [PMID 33961781]; RPL36 (BioGRID) [PMID 33961781]; RPL4 (IntAct/BioGRID) [PMID 19116412, 33961781]; RPL5 (BioGRID) [PMID 29547122].
SRSF1 interacts with RPL7A (BioGRID) [PMID 33961781]; RPL7L1 (BioGRID) [PMID 33961781]; RPL8 (BioGRID) [PMID 33961781]; RPLP0 (BioGRID) [PMID 33961781]; RPLP2 (BioGRID) [PMID 33961781]; RPN1 (DIP) [PMID 25210169]; RPS10 (BioGRID) [PMID 33961781]; RPS13 (IntAct) [PMID 26184334]; RPS15 (BioGRID) [PMID 33961781]; RPS18 (IntAct) [PMID 26184334]; RPS19 (BioGRID) [PMID 33961781]; RPS24 (IntAct/BioGRID) [PMID 19116412, 33961781]; RPS27A (BioGRID) [PMID 33961781]; RPS3 (BioGRID) [PMID 33961781]; RPS6KB2 (BioGRID) [PMID 35271311]; RPTOR (BioGRID) [PMID 25940091]; RRP15 (BioGRID) [PMID 33961781]; RRP1B (IntAct/BioGRID) [PMID 19710015, 20926688, 23604122]; RRP8 (BioGRID) [PMID 33961781]; RRS1 (BioGRID) [PMID 33961781]; RSBN1 (BioGRID) [PMID 33961781]; RSL24D1 (BioGRID) [PMID 33961781]; SAP18 (IntAct/BioGRID) [PMID 22939629, 23084401, 33961781, 35831314]; SART1 (BioGRID) [PMID 22939629]; SATB1 (IntAct/BioGRID) [PMID 24981860].
SRSF1 interacts with SCAF1 (BioGRID) [PMID 33961781]; SCAF11 (BioGRID/HPRD) [PMID 9447963, 33961781]; SCYL1 (BioGRID) [PMID 35271311]; SEC14L1 (IntAct) [PMID 19116412]; SF3A1 (BioGRID/HPRD) [PMID 12234937, 22939629, 35831314]; SF3A2 (IntAct/BioGRID/HPRD) [PMID 12234937, 17332742, 35831314]; SF3A3 (BioGRID) [PMID 35831314]; SF3B1 (BioGRID/HPRD) [PMID 12234937, 15848144, 22939629, 35831314]; SF3B2 (BioGRID) [PMID 35831314]; SF3B3 (BioGRID/HPRD) [PMID 12234937, 15848144, 22939629, 35831314]; SF3B4 (BioGRID/HPRD) [PMID 12234937, 35831314]; SF3B5 (BioGRID/HPRD) [PMID 12234937, 35831314]; SF3B6 (BioGRID/HPRD) [PMID 12234937, 35831314]; SFN (BioGRID) [PMID 17361185]; SFPQ (HPRD) [PMID 15848144]; SH3KBP1 (BioGRID) [PMID 33961781]; SHMT2 (BioGRID) [PMID 22658674]; SLC12A2 (BioGRID) [PMID 35271311]; SLC30A1 (BioGRID) [PMID 22939629]; SLC30A5 (BioGRID) [PMID 22939629]; SLC50A1 (BioGRID) [PMID 35271311]; SMARCA5 (BioGRID) [PMID 33562358]; SMARCAD1 (BioGRID) [PMID 21549307]; SMARCC1 (BioGRID) [PMID 35831314]; SMG6 (BioGRID) [PMID 35831314].
SRSF1 interacts with SMNDC1 (BioGRID/HPRD) [PMID 12234937, 35831314]; SMU1 (BioGRID) [PMID 22939629]; SMURF1 (BioGRID) [PMID 23184937]; SNAI1 (BioGRID) [PMID 29331416]; SNAP23 (BioGRID) [PMID 22939629]; SNIP1 (IntAct/BioGRID) [PMID 26186194, 28514442, 30404004, 33961781]; SNRNP200 (BioGRID/HPRD) [PMID 15848144, 22939629]; SNRNP70 (IntAct/BioGRID/HPRD) [PMID 9685421, 9799243, 18559666, 28514442, 29802200, 33961781]; SNRPA (BioGRID) [PMID 35271311, 35831314]; SNRPA1 (BioGRID/HPRD) [PMID 12234937, 15848144, 22939629, 35831314]; SNRPB (BioGRID/HPRD) [PMID 12234937, 35271311, 35831314]; SNRPB2 (BioGRID/HPRD) [PMID 12234937, 35831314]; SNRPC (BioGRID) [PMID 33961781, 35271311]; SNRPD1 (BioGRID/HPRD) [PMID 12234937, 35831314]; SNRPD2 (BioGRID/HPRD) [PMID 12234937, 35271311, 35831314]; SNRPD3 (BioGRID/HPRD) [PMID 12234937, 35831314]; SNRPE (BioGRID/HPRD) [PMID 12234937, 35831314]; SNRPF (IntAct/BioGRID) [PMID 19116412, 35271311]; SNRPG (HPRD) [PMID 12234937]; SNW1 (IntAct/BioGRID) [PMID 20467437]; SON (BioGRID) [PMID 33961781]; SOX12 (IntAct) [PMID 19116412]; SOX4 (IntAct) [PMID 19116412]; SPATS2L (BioGRID) [PMID 33961781]; SPRTN (BioGRID) [PMID 23254330].
SRSF1 interacts with SREK1 (BioGRID/HPRD) [PMID 10757789, 14559993, 33961781]; SRP68 (BioGRID) [PMID 33961781]; SRPK1 (IntAct/BioGRID/HPRD) [PMID 8208298, 9472028, 10196197, 12565863, 17517895, 23602568 and 1 more]; SRPK2 (IntAct/BioGRID/HPRD) [PMID 9472028, 10196197, 12565863, 23602568, 33961781]; SRPK3 (IntAct/BioGRID) [PMID 23602568]; SRRM1 (BioGRID) [PMID 33961781, 35831314]; SRRM2 (BioGRID) [PMID 22939629, 33961781]; SRSF10 (IntAct/BioGRID) [PMID 22365833, 33961781]; SRSF11 (BioGRID/HPRD) [PMID 8816452]; SRSF12 (BioGRID) [PMID 33961781]; SRSF2 (BioGRID) [PMID 8816452, 26344197, 35831314]; SRSF3 (BioGRID) [PMID 26344197, 33961781]; SRSF4 (IntAct/BioGRID) [PMID 22365833, 24981860, 33961781]; SRSF5 (BioGRID) [PMID 9799243, 33961781]; SRSF6 (BioGRID) [PMID 24981860, 26344197, 33961781]; SRSF7 (DIP/BioGRID) [PMID 23085716, 24981860, 26344197, 33961781]; SRSF9 (IntAct/BioGRID) [PMID 19116412, 19523114, 26344197]; SSR1 (BioGRID) [PMID 22939629]; SSRP1 (IntAct) [PMID 19116412]; STAU1 (BioGRID) [PMID 23125841, 33961781]; STAU2 (BioGRID) [PMID 33961781]; STIP1 (BioGRID) [PMID 33239621]; SUB1 (BioGRID) [PMID 26344197]; SUMO1 (IntAct) [PMID 19116412]; SUMO2 (IntAct) [PMID 19116412].
SRSF1 interacts with SURF4 (BioGRID) [PMID 22939629]; SURF6 (BioGRID) [PMID 33961781]; SUZ12 (BioGRID) [PMID 24457600]; SYNCRIP (BioGRID) [PMID 22939629]; TADA2A (BioGRID) [PMID 20508642]; TAF1 (BIND) [PMID 12808131]; TAF15 (BioGRID) [PMID 29884807]; TCERG1 (BioGRID) [PMID 15456888]; TCOF1 (HPRD) [PMID 15848144]; TDRKH (IntAct/BioGRID) [PMID 24981860]; TENT4B (BioGRID) [PMID 33961781]; THAP12 (BioGRID) [PMID 33961781]; THOC1 (IntAct/BioGRID) [PMID 19116412, 29395067]; THRAP3 (BioGRID) [PMID 33961781, 35831314]; TIPARP (BioGRID) [PMID 35439318]; TMEM43 (BioGRID) [PMID 22939629]; TMPO (BioGRID) [PMID 28902428]; TNIP2 (BioGRID) [PMID 27609421]; TNPO3 (BioGRID/HPRD) [PMID 10713112, 31064840]; TOMM20 (BioGRID) [PMID 22939629]; TOP1 (IntAct/BioGRID/HPRD) [PMID 9611241, 12270705, 15848144, 19116412, 20805487]; TOP2A (BioGRID/HPRD) [PMID 15848144, 35831314]; TOP2B (BioGRID) [PMID 35831314]; TP53 (BioGRID) [PMID 20805487]; TP53BP1 (BioGRID) [PMID 22990118].
SRSF1 interacts with TPMT (BioGRID) [PMID 33961781]; TPST1 (IntAct) [PMID 19116412]; TRA2A (BioGRID) [PMID 24981860, 33961781]; TRA2B (IntAct/BioGRID) [PMID 22939629, 24981860, 26344197, 32296183]; TRAF2 (IntAct/BioGRID) [PMID 21822258]; TRAF3IP2 (IntAct/BioGRID) [PMID 21822258, 23772036]; TRAF5 (IntAct/BioGRID) [PMID 21822258]; TRAP1 (HPRD) [PMID 12234937]; TRIM28 (BioGRID) [PMID 32068487]; TRIM31 (BioGRID) [PMID 34650049]; TRIM55 (BioGRID) [PMID 22939629]; TRIM67 (BioGRID) [PMID 36215168]; TRIP12 (BioGRID) [PMID 33961781]; TRMT112 (BioGRID) [PMID 22939629]; TSR1 (BioGRID) [PMID 33961781]; TUBA1A (IntAct) [PMID 27291054]; TUBB3 (IntAct) [PMID 27291054]; U2AF1 (IntAct/BioGRID/HPRD) [PMID 8816452, 9799243, 18559666, 21988832, 22939629]; U2AF2 (IntAct/DIP/BioGRID/HPRD) [PMID 9582097, 16189514, 22939629, 26641092, 28514442, 33961781 and 1 more]; U2SURP (BioGRID/HPRD) [PMID 12234937, 35831314]; UBB (BioGRID) [PMID 24981860]; UBC (IntAct/BioGRID) [PMID 16196087, 19116412]; UBE2I (BioGRID) [PMID 20805487]; UBR5 (BioGRID) [PMID 26344197]; UFL1 (BioGRID) [PMID 32807901].
SRSF1 interacts with UPF1 (BioGRID) [PMID 33961781, 35831314]; UPF2 (BioGRID) [PMID 35831314]; UPF3B (IntAct/BioGRID) [PMID 23084401, 35831314]; USP11 (BioGRID) [PMID 36490346]; USP15 (BioGRID) [PMID 32671073]; USP39 (BioGRID) [PMID 34544400]; UTP14A (BioGRID) [PMID 22939629]; UTP18 (BioGRID) [PMID 33961781]; UTP3 (BioGRID) [PMID 33961781]; VASN (BioGRID) [PMID 22939629]; VCAM1 (IntAct) [PMID 22623428]; VTN (BioGRID) [PMID 22939629]; WDR18 (BioGRID) [PMID 22939629]; WDR5 (BioGRID) [PMID 33022573]; WDR76 (BioGRID) [PMID 31353912]; WRAP53 (BioGRID) [PMID 35831314]; WWP1 (BioGRID) [PMID 35264565]; WWP2 (BioGRID) [PMID 31048545]; XBP1 (IntAct/BioGRID) [PMID 20211142]; XPO1 (BioGRID) [PMID 26673895]; XRN2 (BioGRID) [PMID 29395067]; YBX1 (BioGRID) [PMID 33961781]; YBX2 (BioGRID) [PMID 33961781]; YBX3 (BioGRID) [PMID 33961781]; YTHDC1 (HPRD) [PMID 9473574].
SRSF1 interacts with YWHAE (IntAct/BioGRID) [PMID 19608861, 26184334]; YWHAG (IntAct/BioGRID) [PMID 17353931, 26184334, 28514442, 33961781]; YWHAH (IntAct/BioGRID) [PMID 28514442, 33961781]; YWHAQ (IntAct/BioGRID) [PMID 17353931]; ZBTB1 (BioGRID) [PMID 24657165]; ZBTB11 (BioGRID) [PMID 33961781]; ZBTB24 (BioGRID) [PMID 33961781]; ZC3H18 (IntAct/BioGRID) [PMID 28514442, 29298432, 33961781]; ZC3H3 (IntAct/BioGRID) [PMID 28514442]; ZC3H8 (BioGRID) [PMID 33961781]; ZC3HAV1 (BioGRID) [PMID 33961781]; ZCCHC3 (BioGRID) [PMID 33961781]; ZFP69 (IntAct) [PMID 19116412]; ZFP91 (BioGRID) [PMID 33961781]; ZMYND11 (BioGRID) [PMID 25263594]; ZNF16 (BioGRID) [PMID 33961781]; ZNF22 (BioGRID) [PMID 33961781]; ZNF326 (BioGRID) [PMID 22939629]; ZNF48 (BioGRID) [PMID 33961781]; ZNF512 (BioGRID) [PMID 33961781]; ZNF574 (BioGRID) [PMID 33961781]; ZNF668 (BioGRID) [PMID 33961781]; ZNF746 (BioGRID) [PMID 25315684]; ZRANB1 (BioGRID) [PMID 35944360]; ZRANB2 (IntAct) [PMID 19116412].
SRSF1 interacts with ZRSR2 (BioGRID/HPRD) [PMID 9237760, 34133714].
SRSF1 is in a complex with ACIN1 (CORUM) [PMID 12226669]; ALYREF (CORUM) [PMID 11991638, 12226669]; AQR (CORUM) [PMID 11991638, 12226669]; BCAS2 (CORUM) [PMID 11101529, 12226669]; BUD13 (CORUM) [PMID 12226669]; BUD31 (CORUM) [PMID 12226669]; BZW1 (CORUM) [PMID 11101529]; CACTIN (CORUM) [PMID 11991638, 12226669]; CD2BP2 (CORUM) [PMID 12226669]; CDC40 (CORUM) [PMID 11991638, 12226669]; CDC5L (CORUM) [PMID 11101529, 11991638, 12226669]; CDK12 (CORUM) [PMID 12226669]; CFAP20 (CORUM) [PMID 12226669]; CHERP (CORUM) [PMID 12234937]; CIRBP (CORUM) [PMID 12226669]; CPSF6 (CORUM) [PMID 12226669]; CRNKL1 (CORUM) [PMID 11991638, 12226669]; CTNNBL1 (CORUM) [PMID 12226669]; CWC15 (CORUM) [PMID 11101529, 11991638, 12226669]; CWC22 (CORUM) [PMID 11991638, 12226669]; CWC27 (CORUM) [PMID 11991638]; DDX17 (CORUM) [PMID 12226669]; DDX23 (CORUM) [PMID 11991638, 12226669]; DDX39B (CORUM) [PMID 12226669]; DDX3X (CORUM) [PMID 12226669].
SRSF1 is in a complex with DDX41 (CORUM) [PMID 11991638, 12226669]; DDX46 (CORUM) [PMID 12226669, 12234937]; DDX5 (CORUM) [PMID 11991638, 12226669]; DHX15 (CORUM) [PMID 12226669, 12234937]; DHX16 (CORUM) [PMID 12226669]; DHX35 (CORUM) [PMID 11991638]; DHX38 (CORUM) [PMID 11991638, 12226669]; DHX8 (CORUM) [PMID 11991638, 12226669]; DHX9 (CORUM) [PMID 12226669]; DNAJC8 (CORUM) [PMID 12226669, 12234937]; DYNC1H1 (CORUM) [PMID 11101529]; EFTUD2 (CORUM) [PMID 11991638, 12226669]; EIF4A3 (CORUM) [PMID 11991638, 12226669]; ESS2 (CORUM) [PMID 11991638, 12226669]; FRG1 (CORUM) [PMID 11991638]; GCN1 (CORUM) [PMID 11101529]; GPATCH1 (CORUM) [PMID 11991638]; H3C1 (CORUM) [PMID 26186914]; H3C10 (CORUM) [PMID 26186914]; H3C11 (CORUM) [PMID 26186914]; H3C12 (CORUM) [PMID 26186914]; H3C2 (CORUM) [PMID 26186914]; H3C3 (CORUM) [PMID 26186914]; H3C4 (CORUM) [PMID 26186914]; H3C6 (CORUM) [PMID 26186914].
SRSF1 is in a complex with H3C7 (CORUM) [PMID 26186914]; H3C8 (CORUM) [PMID 26186914]; H4C1 (CORUM) [PMID 26186914]; H4C11 (CORUM) [PMID 26186914]; H4C12 (CORUM) [PMID 26186914]; H4C13 (CORUM) [PMID 26186914]; H4C14 (CORUM) [PMID 26186914]; H4C15 (CORUM) [PMID 26186914]; H4C16 (CORUM) [PMID 26186914]; H4C2 (CORUM) [PMID 26186914]; H4C3 (CORUM) [PMID 26186914]; H4C4 (CORUM) [PMID 26186914]; H4C5 (CORUM) [PMID 26186914]; H4C6 (CORUM) [PMID 26186914]; H4C8 (CORUM) [PMID 26186914]; H4C9 (CORUM) [PMID 26186914]; HMG20B (CORUM) [PMID 12234937]; HNRNPA1 (CORUM) [PMID 11991638]; HNRNPA2B1 (CORUM) [PMID 11991638]; HNRNPA3 (CORUM) [PMID 11991638]; HNRNPC (CORUM) [PMID 11991638]; HNRNPF (CORUM) [PMID 11991638]; HNRNPH1 (CORUM) [PMID 11991638]; HNRNPK (CORUM) [PMID 11991638]; HNRNPM (CORUM) [PMID 11991638].
SRSF1 is in a complex with HNRNPR (CORUM) [PMID 11991638]; HNRNPU (CORUM) [PMID 11991638]; HSPA8 (CORUM) [PMID 11101529]; HSPD1 (CORUM) [PMID 12234937]; HTATSF1 (CORUM) [PMID 12226669]; IGF2BP3 (CORUM) [PMID 12226669]; IK (CORUM) [PMID 12226669]; ILF2 (CORUM) [PMID 11101529]; ISY1 (CORUM) [PMID 11991638, 12226669]; LSM2 (CORUM) [PMID 11991638, 12226669]; LSM3 (CORUM) [PMID 11991638, 12226669]; LSM4 (CORUM) [PMID 12226669]; LSM6 (CORUM) [PMID 12226669]; LSM7 (CORUM) [PMID 12226669]; LUC7L3 (CORUM) [PMID 12226669]; MAGOH (CORUM) [PMID 11991638, 12226669]; MCM2 (CORUM) [PMID 26186914]; MFAP1 (CORUM) [PMID 12226669]; MOV10 (CORUM) [PMID 12226669]; MTREX (CORUM) [PMID 11991638, 12226669]; NCBP1 (CORUM) [PMID 12226669]; NCBP2 (CORUM) [PMID 12226669]; NUDT21 (CORUM) [PMID 12226669]; PABPC1 (CORUM) [PMID 11991638, 12226669]; PAXBP1 (CORUM) [PMID 12226669].
SRSF1 is in a complex with PHF5A (CORUM) [PMID 12234937]; PLRG1 (CORUM) [PMID 11101529, 11991638, 12226669]; PNN (CORUM) [PMID 11991638]; PPIE (CORUM) [PMID 11991638, 12226669]; PPIH (CORUM) [PMID 12226669]; PPIL1 (CORUM) [PMID 11991638, 12226669]; PPIL2 (CORUM) [PMID 12226669]; PPIL3 (CORUM) [PMID 11991638, 12226669]; PPM1D (CORUM) [PMID 11101529]; PPM1G (CORUM) [PMID 12226669]; PPP1CA (CORUM) [PMID 11101529]; PPWD1 (CORUM) [PMID 11991638, 12226669]; PRKDC (CORUM) [PMID 11101529]; PRP4K (CORUM) [PMID 11991638, 12226669]; PRPF18 (CORUM) [PMID 12226669]; PRPF19 (CORUM) [PMID 11101529, 11991638, 12226669]; PRPF3 (CORUM) [PMID 12226669]; PRPF31 (CORUM) [PMID 12226669]; PRPF4 (CORUM) [PMID 12226669]; PRPF40A (CORUM) [PMID 12226669]; PRPF6 (CORUM) [PMID 11991638, 12226669]; PRPF8 (CORUM) [PMID 11991638, 12226669]; PUF60 (CORUM) [PMID 12226669, 12234937]; RALY (CORUM) [PMID 11991638]; RBM15 (CORUM) [PMID 12226669].
SRSF1 is in a complex with RBM17 (CORUM) [PMID 12226669, 12234937]; RBM22 (CORUM) [PMID 11991638, 12226669]; RBM25 (CORUM) [PMID 12226669]; RBM39 (CORUM) [PMID 12226669]; RBM8A (CORUM) [PMID 11991638, 12226669]; RBMX (CORUM) [PMID 11101529, 11991638]; RNPS1 (CORUM) [PMID 12226669]; SART1 (CORUM) [PMID 11991638, 12226669]; SCAF8 (CORUM) [PMID 11101529]; SF1 (CORUM) [PMID 12226669]; SF3A1 (CORUM) [PMID 11991638, 12226669, 12234937]; SF3A2 (CORUM) [PMID 11991638, 12226669, 12234937]; SF3A3 (CORUM) [PMID 11991638, 12226669, 12234937]; SF3B1 (CORUM) [PMID 11101529, 11991638, 12226669, 12234937]; SF3B2 (CORUM) [PMID 11101529, 11991638, 12226669, 12234937]; SF3B3 (CORUM) [PMID 11991638, 12226669, 12234937]; SF3B4 (CORUM) [PMID 11101529, 12226669, 12234937]; SF3B5 (CORUM) [PMID 12234937]; SF3B6 (CORUM) [PMID 12226669, 12234937]; SFI1 (CORUM) [PMID 11101529]; SFPQ (CORUM) [PMID 11101529]; SLU7 (CORUM) [PMID 11991638, 12226669]; SMNDC1 (CORUM) [PMID 12226669, 12234937]; SMU1 (CORUM) [PMID 12226669]; SNRNP200 (CORUM) [PMID 11991638, 12226669].
SRSF1 is in a complex with SNRNP27 (CORUM) [PMID 12226669]; SNRNP40 (CORUM) [PMID 11991638, 12226669]; SNRNP70 (CORUM) [PMID 12226669]; SNRPA (CORUM) [PMID 11101529, 12226669]; SNRPA1 (CORUM) [PMID 11101529, 11991638, 12226669, 12234937]; SNRPB (CORUM) [PMID 11991638, 12226669, 12234937]; SNRPB2 (CORUM) [PMID 11991638, 12226669, 12234937]; SNRPC (CORUM) [PMID 12226669]; SNRPD1 (CORUM) [PMID 11101529, 11991638, 12226669, 12234937]; SNRPD2 (CORUM) [PMID 11101529, 11991638, 12226669, 12234937]; SNRPD3 (CORUM) [PMID 11101529, 11991638, 12226669, 12234937]; SNRPE (CORUM) [PMID 11991638, 12226669, 12234937]; SNRPF (CORUM) [PMID 11991638, 12226669, 12234937]; SNRPG (CORUM) [PMID 11991638, 12226669, 12234937]; SNU13 (CORUM) [PMID 12226669]; SNW1 (CORUM) [PMID 11991638, 12226669]; SPEN (CORUM) [PMID 12226669]; SRRM1 (CORUM) [PMID 11101529, 11991638, 12226669]; SRRM2 (CORUM) [PMID 11991638, 12226669]; SRRT (CORUM) [PMID 12226669]; SRSF11 (CORUM) [PMID 12226669]; SRSF2 (CORUM) [PMID 11101529, 12226669]; SRSF3 (CORUM) [PMID 12226669]; SRSF4 (CORUM) [PMID 12226669]; SRSF5 (CORUM) [PMID 12226669].
SRSF1 is in a complex with SRSF6 (CORUM) [PMID 12226669]; SRSF7 (CORUM) [PMID 12226669]; SRSF9 (CORUM) [PMID 12226669]; SYF2 (CORUM) [PMID 11991638, 12226669]; SYNCRIP (CORUM) [PMID 11991638]; TCERG1 (CORUM) [PMID 12226669]; TCF4 (CORUM) [PMID 11101529]; TFIP11 (CORUM) [PMID 11991638, 12226669]; THOC1 (CORUM) [PMID 12226669]; THOC2 (CORUM) [PMID 12226669]; THOC3 (CORUM) [PMID 12226669]; THOC5 (CORUM) [PMID 12226669]; THOC6 (CORUM) [PMID 12226669]; THOC7 (CORUM) [PMID 12226669]; TOP2A (CORUM) [PMID 11101529]; TRA2B (CORUM) [PMID 12226669]; TRAP1 (CORUM) [PMID 12234937]; TRIR (CORUM) [PMID 12226669]; TXNL4A (CORUM) [PMID 12226669]; U2AF1 (CORUM) [PMID 11991638, 12226669, 12234937]; U2AF2 (CORUM) [PMID 12226669, 12234937]; U2SURP (CORUM) [PMID 12226669, 12234937]; USP39 (CORUM) [PMID 12226669]; VIRMA (CORUM) [PMID 12226669]; WBP11 (CORUM) [PMID 12226669].
SRSF1 is in a complex with WDR83 (CORUM) [PMID 11991638]; WTAP (CORUM) [PMID 12226669]; XAB2 (CORUM) [PMID 11991638, 12226669]; ZCCHC8 (CORUM) [PMID 11991638]; ZNF207 (CORUM) [PMID 12226669].